Organism: Homo sapiens
Source: DSigDB
Evidence: PubChem bioassay activity

Targets (1):
- ESR1 (estrogen receptor 1): Potency 0.0376 uM; Ratio Potency (uM) 0.119856 uM; Potency 0.4253 uM; ER Potency (uM) 2.51151 uM

Compound: candesartan
